Organism: Macaca mulatta
Source: Gene Ontology annotations
Aspect: biological process
Evidence codes: IEA electronic annotation

Genes annotated directly (1):
- SCARB1 (scavenger receptor class B member 1): involved in, IEA

GO term: positive regulation of sphingolipid mediated signaling pathway
Any process that activates or increases the frequency, rate or extent of sphingolipid signaling.
Identifier: GO:1902070
Synonyms: up regulation of sphingolipid mediated signaling pathway; up-regulation of sphingolipid mediated signaling pathway; upregulation of sphingolipid mediated signaling pathway
Parent terms: is a positive regulation of signal transduction; is a regulation of sphingolipid mediated signaling pathway
Regulates: positively regulates sphingolipid mediated signaling pathway
